GO term: negative regulation of pupariation
Species: Drosophila melanogaster
Database: Gene Ontology annotations
Description: Any process that stops, prevents or reduces the rate of onset of pupariation.
Identifier: GO:0106024
Parent terms: is a negative regulation of post-embryonic development; is a regulation of pupariation
Regulates: negatively regulates pupariation
Aspect: biological process
Evidence codes: IMP mutant phenotype

Genes annotated directly (2):
- Ilp8 (Insulin-like peptide 8): involved in, IMP PMID:26510564
- Lgr3 (Leucine-rich repeat-containing G protein-coupled receptor 3): involved in, IMP PMID:26510564
